Organism: Caenorhabditis elegans
Source: Alliance of Genome Resources curated wild-type expression

Genes expressed here (3):
- egl-18 (Putative transcription factor egl-18): (Nematoda Life Stage, in situ reporter) PMID:11532911
- elt-6 (Transcription factor elt-6): (Nematoda Life Stage, in situ reporter) PMID:11532911
- ten-1 (EGF-like domain-containing protein;Teneurin-1;Tox-GHH domain-containing protein): (Nematoda Life Stage, in situ reporter) PMID:15936327

Structure: ABplapaaaa
embryonic cell
Identifier: WBbt:0006221
Parent terms: is a embryonic cell
